Transcription factor: Spi1 (Spi-1 proto-oncogene) (part 3 of 11)
Species: Mus musculus
Database: UniBind robust binding sites
Method: ChIP-seq peaks with a well-placed motif match, within 1000 bases of a transcription start site; from most of the collection's experiments

Genes with a site, most supported first, continued:
Utp14a, Tsc22d3, Psmd10, Atg4a, Ndufa10, Ube2t, Xpr1, Gm38161, Qrsl1, Trappc10, Nfyb, Nuak1, Ap1b1, Sec24a, Xtbd1, Flcn, ENSMUSG00000087249, Phf23, Cacnb1, Fmnl1, Pals1, Ppp4r3a, D130020L05Rik, Atg2b, Gskip,
Ighv1-58, Tubb2b, Riok1, Adgrv1, Zfp366, Arf4, ENSMUSG00000090861, Spatc1, ENSMUSG00000092920, ENSMUSG00000115946, Rbx1, Poldip3, Rnu12, D930007P13Rik, Etv5, Nit2, ENSMUSG00000097876, Abca17, Tapbp, Gm19412, ENSMUSG00000070209, Fem1a, Pja2, Gm19689, Hrh4,
Pmaip1, Zfp516, Unc93b1, Vps13a, Brd3os, Fubp3, Acss2, Trp53rkb, Snai1, Mynn, Fmo5, Dram2, Cept1, Gm12500, Chd7, ENSMUSG00000080850, Cntln, Gpn1, ENSMUSG00000107142, Gm43020, Cdkl2, Ep400, Gm15559, Gtf3a, ENSMUSG00000108060,
M6pr, ENSMUSG00000098728, Ldhb, Gm44734, Slco3a1, ENSMUSG00000109341, ENSMUSG00000108663, Ptpre, Yjefn3, Ccdc124, Syce1l, Cdc37, Rgl3, Arhgap32, Bcl2a1a, Xrn1, ENSMUSG00000097777, Inka1, Cmc1, Gm17399, Cybb, Rap2c, Tafazzin, Zfx, Mcm3,
Mrpl30, Mitd1, Gm29125, ENSMUSG00000103996, Ilkap, Serpinb10, Tmem9, Nek7, Aldh9a1, Adamts4, Igsf9, Gm48563, Stx7, Sec63, Fzr1, Rlig1, ENSMUSG00000098943, ENSMUSG00000105025, Socs7, Tmem106a, Cd300ld, Daam1, Fam161b, Coq6, Angel1,
Dglucy, Traf3, Cdk13, Gm11335, ENSMUSG00000114247, ENSMUSG00000113737, Gm26660, Med4, Mbnl2, Rap2a, Lrrc24, Nup50, Tbp, Atat1, Gm28529, Esco1, Ankhd1, Gm25834, BC031181, Gm50313, A930001C03Rik, Ccnj, Npm3, Gm15491, Dab2ip,
Meis2, Ccdc32, Sirpa, Rbck1, Supt20, Aadacl2fm1, Psmd4, Gm53046, Hadh, Fhl5, Exosc3, Tnfsf8, Tmem69, Gm8439, Limk1, Pom121, Avl9, Vamp8, Retsat, Elmod3, Atn1, Atf7ip, Gm44140, Amn1, Zfp524,
Zfp787, Zfp110, Erf, Gm29439, Klk8, Ap3s2, ENSMUSG00000097699, Gm44950, Folr2, ENSMUSG00000110419, Nat2, Zfp868, Zfp827, G430095P16Rik, Nae1, Ranbp10, Nrp1, Mir1903, Acp5, Map2k1, Parp16, Slc9a9, Klhdc8b, Ccdc71, Prkar2a,
Oxsr1, Zfp300, Lage3, Tasl, Armcx3, Apex2, Klf8, Gm23126, ENSMUSG00000100701, Nmur1, Ugt1a6a, Gm38130, Pfkfb2, Nr5a2, Bcr, Pwp2, Irf1, Arl5c, Gm47208, Tmem179, Cdyl, Cetn3, Naip2, Plau, Ccser2,
Ang, Nup58, Gm41206, Rnf19a, Gm24787, Gm5475, Ifnar2, Gm50019, Efhb, Ppp1r21, Mir1893, ENSMUSG00000118373, Kat5, Or9d1-ps1, Nostrin, ENSMUSG00000083009, Pklr, H4c14, Gm38227, Urod, Hectd3, Zpld2, Gnpda2, Lrrc8c, Ddx54,
Rita1, Hip1r, Iqce, Ap5z1, Ubl3, Hoxa10, Fabp1, Vamp5, Atg7, ENSMUSG00000092625, Usp5, Cdca3, Pyroxd1, Fiz1, Selenow, Zfp974, Nosip, Prrg2, Fcgrt, Ngrn, Folr1, ENSMUSG00000108402, ENSMUSG00000085672, Gcdh, ENSMUSG00000110524,
Fbxo31, Ubash3b, Rbm15b, Rufy4, Per2, ENSMUSG00000095752, Vsig8, Gm26674, Gm47710, Nhsl1, Hey2, Susd2, Mcm3ap, Ybey, Cry1, Ptprr, Gm4065, Cops3, Myo19, Pigw, ENSMUSG00000096205, Spop, Cd300c, Tmc8, Gm49326,
Riox1, Gm26571, Gm47150, Gm25394, Ccdc125, Cdk7, Mir1904, Ppp2r2a, Gm17035, Ly6c2, Scaf11, Zfp945, Rps18, Vps52, Nfkbie, ENSMUSG00000117361, Nudt22, Trpt1, ENSMUSG00000046388, 2310034G01Rik, Gm13391, Cacnb2, ENSMUSG00000075525, Ralgds, Katnbl1,
B2m, ENSMUSG00000102564, Phgdh, Selenof, Hs2st1, Ift74, Tmem222, Cep85, Hp1bp3, Cd36, Gm43290, ENSMUSG00000107061, Mapkapk5, Slc12a9, Gm43152, Aoc1, Gm44185, Gm5340, Fbxo46, Sertad3, Hpn, Spcs2, Trim30d, Dcun1d3, Rnf40,
Cfap119, Psd3, Gm15656, Gm48796, Hoatz, Mir34c, Mecp2, Gm20587, Tmem14a, Cd28, Efhd1os, Gm38365, Pou2f1, Or10j2, Trp53bp2, ENSMUSG00000073482, Atp2b1, Mon2, R3hdm2, ENSMUSG00000086439, Gm12309, Ctdnep1, Elp5, ENSMUSG00000105100, Ovca2,
ENSMUSG00000088184, Gm11672, Fasn, Nampt, Gpr132, Pgbd1, ENSMUSG00000085788, H4c8, ENSMUSG00000097375, Gm37238, Nsd1, Psmd6, Gm48283, ENSMUSG00000080432, Myo10, Zfp572, ENSMUSG00000100880, 1810021B22Rik, 4930509G22Rik, Ndufb4, ENSMUSG00000116605, Prss30, Rasal3, H2-DMb2, Qpct,
Mex3c, Gm54639, Papss2, Nudt5, Cdc123, ENSMUSG00000081219, Slx4ip, Crnkl1, ENSMUSG00000093507, Strip1, ENSMUSG00000078604, ENSMUSG00000106439, Gm13286, ENSMUSG00000086074, Pgm1, Leprot, Dynlt5, Rims3, Khdrbs1, Sdhb, ENSMUSG00000072852, Enoph1, Usp12, Gm15933, Gm20619,
Tcaf1, Gm31520, Eefsec, Tpi1, Crebl2, Fgfr1op2, Ints13, Gm44973, Mir7668, 1700020L13Rik, Dpy19l3, ENSMUSG00000109203, Gm39043, Tsku, Gm8291, Bud13, Esyt3, Sowahd, Ofd1, Trappc2, Gm1720, Gm15232, Eif2s3y, Stau2, Cops7b,
Gm29427, Gm32172, ENSMUSG00000110967, Ppp3r1, Kcnip1, Iba57, Elac2, Cfap52, Aldoc, Otop2, Trim47, Arid4a, 3110056K07Rik, ENSMUSG00000112545, Trip11, ENSMUSG00000093579, Edaradd, ENSMUSG00000085603, Slc35d2, AW495222, ENSMUSG00000098836, ENSMUSG00000099323, Gm17173, Cmtm5, Mcpt2,
Gtf2f2, Smagp, Muc13, Mir155hg, Mx2, Tnf, Rcan2, Gm10548, Nedd4l, Mir6985, Ap5b1, A430093F15Rik, Zp1, Ak1, ENSMUSG00000082330, Hsd17b12, Chac1, Kiz, Efcab8, Norad, Gm14202, Lpin3, Gm16751, Commd2, Dap3,
Snapin, Lix1l, ENSMUSG00000105698, Gm24395, E130308A19Rik, Yipf1, Nsun4, Gm22660, Pafah2, ENSMUSG00000087748, Gm33370, Gm26692, ENSMUSG00000105421, Ccdc18, Tmed5, Mir8116, Sem1, ENSMUSG00000079511, Ccdc142, Borcs5, Timm50, Grwd1, ENSMUSG00000110020, Fgfr2, Ccl25,
Msr1, Gm45481, Med26, Ddx19a, Arhgef12, Rcn2, Ubqln2, ENSMUSG00000055109, ENSMUSG00000079671, Tram1, Neurl3, Lyg1, Pikfyve, Gm37759, 2810442N19Rik, Adgrg6, Txlnb, Rnf146, Gm47485, ENSMUSG00000046463, Zfp938, Gm18409, Usp34, ENSMUSG00000098502, Mks1,
Etv4, Nherf1, Ush1g, Slc66a3, Nfkbia, Gm49359, Zfp934, 3110006O06Rik, Kat6b, Mir378c, 1700108F19Rik, ENSMUSG00000115811, Gm7708, Rapgef3os1, Rtp4, Gm49723, ENSMUSG00000101133, Ppil1, Gm50068, Lsm2, ENSMUSG00000073415, Ttbk1, Gm41693, Coro1b, Minpp1,
Gm25268, ENSMUSG00000118369, Gm50186, Gm27197, Nr6a1, Slc28a2, ENSMUSG00000001768, Gm14120, Rbis, Amigo1, Rnf183, Csf3r, Tmem39b, Fbxo6, Hes2, Cdk14, Srpk2, Mir671, Hopx, Srrt, Suclg1, Pole4, Wbp1, Isy1, Eogt,
Clec1b, Plekha5, Ppfibp1, ENSMUSG00000108711, Siglecf, ENSMUSG00000070606, Slc6a21, Selenos, Gm45081, Krtap5-4, Nr2f6, Samd1, Rrad, Trim67, Ciao2a, Mtcp1, Brcc3, Cmc4, Mir421, Mir374b, Mir374c, Vcf2, Ptchd1, Gm15156, Siah1b,
Gm973, Nbeal1, Cnot9, Mroh2a, ENSMUSG00000089169, Slc45a3, Gm37033, Heca, Echdc1, ENSMUSG00000110830, Ap3d1, Celf5, Rbms2, Derl2, Mis12, Eme1, Pcgf2, Ace, Ubxn2a, ENSMUSG00000113093, Map3k9, ENSMUSG00000113303, Sptlc2, Wars1, H2bc4,
Eef1e1, ENSMUSG00000113553, Faf2, Rmi1, ENSMUSG00000114775, Ngdn, ENSMUSG00000102151, Azin1, Gm49077, Dcstamp, Lrrk2, Tmbim6, Gm16537, Cfap298, ENSMUSG00000116607, Mrps6, Slc5a3, Gm49711, Gm7177, Hsf2bp, Rrp1b, Cyp4f41-ps, Trem1, Ankrd29, Slf2,
Camk1d, Gm13479, Slc35h1, Fcrl5, Trim33, Gm29736, Pnrc1, Pabpc4, Gm29942, Gm13074, Efhd2, Gm29367, Fhad1, Zfp984, Gm20707, Dffa, ENSMUSG00000081544, Mpv17, Eif2b4, Snx17, Yes1, Scfd2, ENSMUSG00000087541, ENSMUSG00000088742, Rhbdd2,
Samtor, Herc6, Mfap5, Mlf2, Sinhcaf, Sae1, ENSMUSG00000089636, Psenen, U2af1l4, Gm49396, AW146154, Gm20449, ENSMUSG00000030636, Stard10, Art5, Gvin1, Far1, Mir202, ENSMUSG00000085354, Mir7686, Smim19, Gm45412, Mir3108, Sorl1, C2cd2l,
Ppp2r1b, Bcorl1, Flna, Gm14742, ENSMUSG00000085314, Gm14902, Tceal8, Tlr8, Abi2, Tnfrsf11a, Cdk18, Ipcef1, Nrbf2, Nedd1, Gm38289, ENSMUSG00000111947, Sar1b, Ramp2, Vps25, Dnah17, Gm11761, Slc7a15, 9130015A21Rik, ENSMUSG00000114665, Uqcc5,
Sap18, Mir3077, Dock5, ENSMUSG00000097493, Spryd3, Cbx5, Snrpc, Bag6, Apc, Rcl1, Aldh18a1, Wdr5, Pomt1, ENSMUSG00000086216, Gsn, Itpa, Gm14325, Zc2hc1a, Phc3, 5031434O11Rik, Entrep3, ENSMUSG00000086718, Hipk1, Cdc14a, Aimp1,
Tbck, ENSMUSG00000097183, Ncbp1, Tstd2, Rraga, Cdkn2c, ENSMUSG00000087575, Ythdf2, Gatad1, Gm18593, Rasal1, Gm15749, ENSMUSG00000107968, Gm32591, ENSMUSG00000100219, Gm17216, Gm15929, Gm45841, Zfp583, Clcn4, Mir5620, ENSMUSG00000108807, Qpctl, 2610021A01Rik, Josd2,
Ubfd1, Ears2, Ifitm2, LTO1, Bc1, Slc20a2, Eif4ebp1, Pcm1, Afg3l1, Mre11a, Ankrd49, Tirap, Ca12, Gk5, Rbm6, Wdr48, Gm2449, Armc9, Gm29629, Or6n1, Ust, Nus1, Tfam, Fancl, Ifi47,
Gosr1, Srsf1, Gm11508, Etv1, Rab15, ENSMUSG00000064714, Gm5034, Gmds, ENSMUSG00000113965, Rpp40, Gm48746, ENSMUSG00000114828, ENSMUSG00000092648, Hrh2, Gm37830, Gm18760, Gm49212, Rhebl1, Aqp5, Gm49644, Ilrun, Zfp870, Csnk2b, Tspo2, E330032C10Rik,
Gm16299, Odf2, Rabgap1, Foxs1, ENSMUSG00000083732, Dbndd2, BC002189, Ash1l, ENSMUSG00000095260, Rabggtb, ENSMUSG00000065463, Gm12461, Mtap, ENSMUSG00000085710, Slc35d1, Rnf11, Hdac1, Pla2g2e, Gm13133, Nos3, Gm43552, Smim14, ENSMUSG00000107195, Ahcyl2, Gm7932,
Gm44052, Mitf, Smim10l1, Ergic2, 4732416N19Rik, Ipo8, 2610017A05Rik, ENSMUSG00000085355, Gm45508, Snrpd2, Uba2, Gm6226, Tmc3, Emsy, Rhog, Mvp, Kif22, ENSMUSG00000109137, Shcbp1, ENSMUSG00000109291, Angpt2, Gm15816, ENSMUSG00000110685, Cmtm2a, Terf2,
Mir7075, Gm37497, Mtmr2, Or8b55, Hmgn3, Gm29054, Acvr2b, Higd1a, ENSMUSG00000111079, Ddx3x, ENSMUSG00000015290, Tsga10, Gm37863, Srgap2, Gm29103, 4930523C07Rik, ENSMUSG00000104111, Stx11, Traf3ip2os1, Gm26257, Ccdc6, Ube2d1, ENSMUSG00000088270, Elk3, Gm45605,
Hes7, Gm34418, Rdh14, Klf11, Ltbp2, ENSMUSG00000106420, Akr1c12, Heatr1, Zkscan4, B230219D22Rik, Gm35215, Gm48163, Gm4240, Gm38341, Zfp647, Mief1, Gm49684, Prkn, Pacrg, Hspa1b, Gpank1, ENSMUSG00000079505, Or5v1, 1700071M16Rik, Vmac,
Smad7, Gm20544, Tmx3, Ms4a12, Mtln, Slc4a11, Abhd12, a, Semg1, Zmat3, Gm43737, ENSMUSG00000094812, Tmem67, Ttpa, Ankrd6, Ttc4, Cmpk1, Gm24045, Ifnlr1, Dhrs3, Slc2a7, Acad10, Brap, Cux1, Fbxl18,
Actb, Slc46a3, Osbpl3, 4930512J16Rik, Gm44260, Klrb1c, Mrps35, Leng1, Gm16306, Smim17, ENSMUSG00000098900, ENSMUSG00000110105, Nkpd1, Zfp819, Fancf, Pex11a, Wdr93, Xrra1, Fchsd2, Itgam, ENSMUSG00000108596, Bub3, Shank2, Gm35021, Prkaca,
Gm27169, ENSMUSG00000062704, Fam219b, ENSMUSG00000097445, Bcl2a1b, Gm29094, Pgrmc1, Prps1, Cdkl5, Mir1928, ENSMUSG00000101224, Cop1, Uhmk1, 4930500M09Rik, Vnn3, ENSMUSG00000097742, Slc60a2b, ENSMUSG00000097890, ENSMUSG00000111108, 4933404K13Rik, Msl3l2, Igf1, Gm47999, Cnot2, Gm31593,
Gm47862, Selenom, Mtmr4, Ormdl3, Grn, Amz2, Cd300lb, Trmt5, Ttll5, Zc3h14, Gm20043, ENSMUSG00000084175, Srd5a1, Nsun2, Oxa1l, Otulin, Klf10, Ncbp2, Ncbp2as2, Tnk2, Gm10791, Zfp13, Cyp4f14, Rxrb, Pbx2,
Lrrc73, Ndufa11, Zfp438, 1810055G02Rik, Gm36608, Gm28935, Fgfbp3, Fcna, Scn1a, ENSMUSG00000085386, ENSMUSG00000087910, Gm26227, Zhx3, Gm12564, Mir15b, Mir16-2, BC028528, Pias3, Gm29560, Fsbp, ENSMUSG00000078772, Txn1, 0610043K17Rik, Mrps15, Tardbp,
Htra3, Chic2, Pop5, Tmem40, Atp6v1e1, Gm44881, Sbk3, ENSMUSG00000109383, Or52z1, Pde3b, 4933406I18Rik, Tollip, Plekha2, Gm31898, Slc12a3, Cmip, Phldb1, Fxyd6, Rbms3, Gm17396, ENSMUSG00000093598, Zkscan7, F8a, Gm26805, Gm16152,
Dyrk3, Fam72a, Ptpn7, Gm37777, Ifi209, Gm37267, Arg1, ENSMUSG00000112758, ENSMUSG00000085666, Csnk1g2, Tbx21, Gm11572, Ptges3l, Hpcal1, F730035M05Rik, Eif2b2, Gm48381, Tex22, Macc1, ENSMUSG00000106203, Gm47513, Ankrd28, Spryd7, Washc5, Gm16575,
Pkp2, Dcbld2, ENSMUSG00000086827, Ftdc2, Chtf18, Rpusd1, ENSMUSG00000097305, Pglyrp2, Daxx, H2-K2, D17H6S53E, Gm20522, H2-M6-ps, Ticam1, Zeb1, ENSMUSG00000063087, ENSMUSG00000089529, Gm50419, Ovol1, ENSMUSG00000117861, Zbtb26, Mtx2, 2810002D19Rik, Ttc17, Gm22279,
Mfsd1, Gstm4, Gm43286, Gm24494, Gm24337, 1700123O12Rik, Zfp462, Golga3, ENSMUSG00000086247, Gm57857, Spring1, Rnft2, Ppp1cc, Garin1b, Gm44080, Necap1, 1810019N24Rik, Zfp108, Zfp141, Gm45674, Gm45080, Mex3b, 2310057M21Rik, Nadsyn1, Gm45542,
Tlr3, Wwc2, ENSMUSG00000045746, Eps15l1, Gm45779, Gm36670, Cyba, Gm24067, Gm50491, Bsx, Cadm1, Cdk16, Hmgn5, Timm8a1, Gm31812, Inpp1, Akap19, Gm37060, Oprm1, Neurog3, Glt8d2, Rhbdl3, Rundc1, Gm11656, BC106175,
Gm18726, Zfp410, Gm47484, Gm9742, Mir1896, Gm47217, Phactr1, ENSMUSG00000113458, ENSMUSG00000089940, Emc9, Gm49001, Gm49768, Nsmce2, Nrbp2, Atxn10, Pde1b, Hmox2, Glyr1, Ubn1, Cbr3, Gpr31a, Zfp598, Pram1, Lst1, Ppp1r18,
ENSMUSG00000103138, Yipf5, Tshz1, Ankrd13d, Rin1, Kcnk7, Foxb2, Ifit2, Hells, Mims2, Actl6a, Gm38200, Gm25572, B3galnt1, Them5, Gm43436, Vcam1, Znhit6, Ccn1, Ube2r2, Txndc12, Zfp691, Ddost, Ptpn12, Asb10,
A430073D23Rik, Scarb1, Pcolce, Irs3, Gm44418, Prok2, Zfp109, 1700008O03Rik, Rps12l1, Arpin, Mical2, Stx4a, Agpat5, Erlin2, Tpm4, Hsh2d, Gm45602, Chtf8, Drc4, Arv1, Cd3d, Gm5122, Calml4, ENSMUSG00000096160, Mrps22,
Gm14636, L1cam, Nxt2, Mterf4, Gm28535, Tsn, Gm37510, Glrx2, Gm26665, Gm7804, Esr1, Mfsd4b2, Sgpl1, Ttc41, ENSMUSG00000096586, ENSMUSG00000112246, Cd63, Spred2, Uqcrq, Camta2, Med13, Acsf2, Nfe2l1, Stat5a, Nol11,
Cd300ld3, ENSMUSG00000054418, 1810034E14Rik, Polr3g, Mblac2, Cpap, Dmc1, Gm29019, Gm21917, Fignl2, Dvl3, Bach1, Tiam1, Scaf4, Zbtb21, Slc37a1, Zbtb22, Psmb8, H2-Q4, Haao, Impa2, Socs6, Smc5, Insl6, Slc68a1,
Gm13537, ENSMUSG00000086904, Arpc5l, Nat10, Ino80, Gm11673, Bcl2l1, Wfdc15a, Spint3, Zfp335, Zfp335os, Cct3, Tsacc, Ints3, Rnf115, Polr3c, Man1a2, Gm15471, Ccnc, Tdrd7, Nipsnap3b, Gm12951, Zfp46, Capzb, Gm13645,
ENSMUSG00000107220, Gm43184, Gbp8, Gbp4, Tgfbr3, Rplp0, 9030607J07Rik, Plod3, Gm15473, Tsen2, Gm45409, C5ar1, Gm15413, Mrps31, Gm45453, Utp4, Derpc, Tbrg1, Tle3, ENSMUSG00000074256, Pik3cb, ENSMUSG00000098127, Azi2, Upf3b, Mir351,
Mir503hg, Gm14848, ENSMUSG00000081395, Adss2, Hivep2, Gm47671, Baz2a, Erbb3, Clk4, Bacc1, Arrb2, Taok1, Tmem97, Ccl9, Gm11629, Mir7116, Gm27029, Laptm4a, Kidins220, H1f2, Gmpr, Arl15, Flnb, Ghitm, Dlgap5,
Gm8705, Ext1, Kansl2, Fam186a, Prkdc, Mcm4, Snap29, Pi4ka, Cep97, Gm49722, Msrb1, Hnrnpm, BC051226, Prrc2a, Gm17705, Fer, Prepl, Camkmt, Trappc8, Wdr7, Nt5c2, Xpnpep1, Ajm1, Gle1, Gm43761,
ENSMUSG00000099470, ENSMUSG00000081243, Zfp133-ps, Intu, Gbp2, Rpp25l, Ccdc107, Rmrp, Whrn, Ccdc28b, Plekhg5, ENSMUSG00000098599, Denr, Slc7a1, D830026I12Rik, Rab19, Trbv29, Tmem176b, Aldh1l1, ENSMUSG00000045095, Gm44148, Foxm1, Ccdc61, Eif3c, Gm25579,
Pwwp2b, Gas6, B3gnt3, Or10k2, Rps26-ps1, Tmed1, Herpud2, Gm29642, Nrgn, Eef1a1, Eif1b, D830035M03Rik, ENSMUSG00000065813, Usp11, Rs1, Dst, Gm5976, Ikzf2, Cfap126, Zc3h12d, Gm15910, Tmem17, Gm12057, Hbq1a, Pld2,
ENSMUSG00000072768, Zfp3, Trim25, Tubg2, Gm11706, Gm11722, Pnn, ENSMUSG00000114046, H2bc22, H2ac22, ENSMUSG00000106281, Gm47731, Zfp874a, Gm38307, Hexb, Ercc8, Ndufaf2, 4930597G03Rik, Gm34643, Gpr183, Fzd6, ENSMUSG00000097875, 1110038F14Rik, Tfcp2, Tnfrsf17,
Spidr, Gm16618, Rmp64, 4930478L05Rik, Arid1b, Zfp946, Tcp11, Gm50238, ENSMUSG00000117007, ENSMUSG00000118295, Pknox1, Zfp472, H2-Eb2, Ly6g6e, Oard1, ENSMUSG00000097413, Egr1, Spire1, Ptprcap, Tsga10ip, Fth1, Fads1, Carnmt1, Golga7b, Spopl,
Gm13531, Or4c123, ENSMUSG00000075020, Tubgcp4, Zc3h6, Nfs1, Romo1, Zfp217, Jade1, ENSMUSG00000104166, Pla2g12a, Grhpr, Kpna6, ENSMUSG00000082140, ENSMUSG00000092698, Akap9, Tmem214, Gm42507, Gm7494, Chchd2l2, Pdap1, Bud31, Gm15739, Polr1d, Gm43332,
Gm13717, Igkv8-30, Gm44167, Fbxl14, Cmas, Gm44306, Whamm, Btbd10, Rabep2, Lamp1, Dcaf15, ENSMUSG00000090118, Gm26787, Sln, Zfp609, Gm47409, Rpl29, Qars1, Gadl1, Mospd1, Vbp1, Trmt2b, Gm37127, Gm37121, Tnfsf18,
Vmn1r1, Gm10516, Gm37055, Lamb3, Akap7, Mir3473b, ENSMUSG00000089533, Pip5k1c, Appl2, Gm19233, Meis1, Stk10, Tax1bp3, Emc6, Ccl7, Psmd3, Iah1, Rdh12, Numb, Ahsa1, Vipas39, ENSMUSG00000106561, Gm47648, Ighv8-7, Gm48325,
Gm47816, ENSMUSG00000114229, Zfyve16, Spz1, Tent2, Nnt, ENSMUSG00000116207, Egr3, Cplane1, Deptor, ENSMUSG00000101132, Gm37042, Ccdc134, Gm25897, Gm5962, Tomm70a, Srsf3, Gm16196, Btnl2, Nol4, Zfp518a, Mir8092, Il15ra, Baz2b, ENSMUSG00000086603,
Wfdc3, Dnttip1, Gm20431, Peds1, ENSMUSG00000103843, Shox2, Celf3, Or11i1, ENSMUSG00000086017, Lsm10, Gm24362, Pramel12, Gm42965, Gm43457, Pf4, Ppef2, Gm43274, ENSMUSG00000106913, ENSMUSG00000090873, Smo, Chmp3, ENSMUSG00000107406, Alox5, Spx, Resf1,
Myadm, Cpeb1, ENSMUSG00000109171, Pik3c2a, ENSMUSG00000108461, Gm6905, Mgmt, Brf2, ENSMUSG00000109797, ENSMUSG00000110157, Sugp1, Mau2, Dda1, Asf1b, Gm10644, Zdhhc1, ENSMUSG00000111545, Gm2415, Glrp1, Mgat4e, Ifi206, Or6k2, Pde7b, Gm48651, Med16,
ENSMUSG00000095023, 1810014B01Rik, Pip4k2c, Mars1, Gm9182, Pank3, Slc22a21, Gps2, Phospho1, Gm11615, Kif19a, Slc16a3, ENSMUSG00000113774, 5430401H09Rik, Ccdc71l, Mir3069, ENSMUSG00000097081, Gm5441, Ubqln1, Atxn7, Gm47920, Ero1a, ENSMUSG00000115410, Ang2, Gm5468,
Tmem65, Atf4, ENSMUSG00000100084, Socs1, Dzip3, Hlcs, Chd1, Zfp763, H2-Q7, Lonp1, ENSMUSG00000117359, Nxf1, Avpi1, Armh3, 4930505N22Rik, Dclre1a, Nhlrc2, Ttf1, Wdsub1, Marchf7, Ssb, Plekha3, ENSMUSG00000084816, Gm17806, Impa1,
Rsrc1, Pear1, Olfml3, Abca1, Tmem268, E130102H24Rik, Gm37153, Hycc1, ENSMUSG00000084544, ENSMUSG00000043340, Gm42547, Mir7043, Ccdc106, ENSMUSG00000099536, Plin1, Gm45155, Pomk, Tma16, Large1, Cx3cl1, Adgrg1, Cklf, Klhl36, Stt3a, Sik2,
Poglut3, Skic8, Prkx, Gm20954, Myl1, Cxcr2, Lamc1, Cenpl, Dars2, ENSMUSG00000101746, Gm37908, Gm16155, ENSMUSG00000092894, 4930438A08Rik, Asgr2, ENSMUSG00000098641, ENSMUSG00000104896, Wbp2, Cpsf3, ENSMUSG00000062352, Max, Slirp, ENSMUSG00000079036, Gpr150, Gm48881,
ENSMUSG00000064455, Gm16416, Styx, Gm49004, Cideb, Apobec3, Tef, Mapk1, Cip2a, 4930542D17Rik, 9530082P21Rik, Gm50274, Ppt2, Gm20460, Stk19-ps1, Rell2, Gnpda1, Me2, Ska1, Rhod, Znhit2, Gm13481, Agps, Acp2, ENSMUSG00000086206,
Ccndbp1, ENSMUSG00000093203, Spef1, Miso1, Schip1, Golph3l, Gm42671, Gm10964, Phtf1, Phtf1os, Pdlim5, ENSMUSG00000083238, Rheb, Dynll1, ENSMUSG00000086368, Mlxip, Alkbh4, Vgf, Atp6v1f, Spr, Lrig1, Crxos, Gm10640, Trim68, Gm16180,
Gm38414, Mri1, Zfp319, Usb1, Fbxo22, Gm16295, Zfp105, ENSMUSG00000099108, ENSMUSG00000082244, ENSMUSG00000102762, 1700067G17Rik, Nuak2, Gm37368, Ascl5, Zfp281, Platr23, Cdc73, Polrmt, ENSMUSG00000111981, Spag5, Stard3, 1700003D09Rik, Prkca, St6galnac2, Wdr45b,
Stxbp6, Gm35135, Zfp36l1, ENSMUSG00000076731, ENSMUSG00000114232, Msra, Gm26225, Bin3, Trio, Ubr5, Zfp251, Eef2kmt, ENSMUSG00000116536, Snx9, Anks1, Nelfe, Skic2, Hspa1l, Hspa1a, H2-D1, Ube2d2a, Kctd16, Spindoc, ENSMUSG00000099923, Acvr2a,
Mkks, Gm56450, ENSMUSG00000088004, Gm23723, Gm43011, Casp6, Ints12, Gstcd, Rap1gds1, 4930555A03Rik, Gm12529, Cdc20, Pdpn, Gm20421, Nfxl1, Srrd, Hps4, Gm43275, Gtf2ird1, Rab43, Tm7sf3, Gsk3a, Akt1s1, Pgm2l1, Champ1,
Vps36, Tnpo2, Nkd1, Mir1957b, Endod1, Plscr4, ENSMUSG00000086585, Gm20661, Pabir2, G6pdx, Hdac8, Gm15261, Map4k4, Lpgat1, ENSMUSG00000103867, Med23, Gm25613, Smpdl3a, ENSMUSG00000090200, Rnf41, Gas2l1, Egfr, N4bp3, Rnf187, Hic1,
Ksr1, Lhx1, ENSMUSG00000087117, Bloodlinc, Tanc2, Lpin1, Actr10, Lhfpl2, ENSMUSG00000021846, Lpar6, Rnf139, Gspt1, Mir1945, Gm49528, Cct8, B130034C11Rik, Bak1, Gm49773, Smim29, Tmem217b, Mog, H2-M3, Polr1c, Yipf3, Dlk2,
Catsperd, Gm11110, Gm6764, Mkx, ENSMUSG00000117356, Esrra, Traf1, Hc, Gm52948, Slc35c1, Cdc25b, Gpcpd1, ENSMUSG00000085655, 2400006E01Rik, Gpr171, Gm43712, Rap1a, Ank2, Ifnb1, Mkrn1-ps1, Gm43172, Cox6a1, ENSMUSG00000107288, Rab35, 1110006O24Rik,
Rfc5, ENSMUSG00000086075, Hectd4, Gm42889, Mob1a, Dysf, 2310001H17Rik, Magohb, ENSMUSG00000109467, Mir707, Prc1, Relt, Or2ag15, Phkg2, Btbd16, Pla2g15, Uchl4, Plp2, Steep1, Ube2a, Ercc6l, Cysltr1, Gm28100, ENSMUSG00000086706, Zbed6,
Zc3h11a, Ptprc, Gm37982, Uap1, Gm37748, Slc18b1, Rev3l, Cd24a, Eef2, Usp22, ENSMUSG00000098925, ENSMUSG00000105115, Abcc3, Tlk2, Gm40893, Poc5, Naip1, Thoc7, Gm49302, Slc39a14, Mycbp2, Dgcr6, Klhl24, ENSMUSG00000116884, H2-K1,
Ddx39b, Gm22589, ENSMUSG00000087443, Enpp4, Gpatch11, Gm30794, Hdac3, Tjp2, Ifit1bl2, Msrb2, Rabepk, Gm13572, Gm13872, Gm25857, Gm43672, Fga, Gm4610, Pdzk1ip1, Pef1, Padi1, Rere, Rnf207, Snhg26, Olfr1401-ps1, Utp3,
Prdm8, Zkscan1, Uncx, Mir7039, Tfpi2, Strip2, Pdia4, Igkv10-96, Mkrn2os, Bid, Rhno1, Klra17, Gm44958, Klhl42, Gm44744, Sipa1l3, Mogat2, Dennd2b, Gm15890, Gm38042, Ubl7, ENSMUSG00000088812, Tmem185a, Mrpl44, Glul,
Tnr, Kmo, Ccdc28a, ENSMUSG00000096977, Cdk19, Zbtb7a, Ccdc59, Mettl25, Coq10a, Fignl1, Cdkl3, Atpaf2, Map2k3os, Dhx33, Mir22hg, Lhx1os, Cavin1, Cbx4, Dus4l, Cog5, Arl4a, Cdc50b, Inf2, Rapgef5, Mxd3,
Tut7, ENSMUSG00000114354, Cwc27, Rpp14, Pnp2, Zfhx2, ENSMUSG00000097997, ENSMUSG00000098626, ENSMUSG00000114618, Rhobtb2, Gpalpp1, Nufip1, ENSMUSG00000115151, Ptp4a3, Dennd6b, Rsl1d1, 2610020C07Rik, Gm18335, Med15, Gm15760, Abcf3, 1700029J03Rik, Clcn7, Ndufa7, Rps28,
Ier3, Gm20452, Cimip3, Fez2, Gm22791, Srfbp1, Rnmt, Mir1192, Gm9895, Ifit1, Lhx3, Ggta1, Ppig, Bloc1s6os, Bloc1s6, Astl, Mrpl24, ENSMUSG00000104333, Ensa, Cd2, Rbm15, Csf1, Glipr2, Tmem38b, Stk40,
Eva1b, Trnau1ap, Fryl, Gm42802, ENSMUSG00000089809, Gpat3, Pdgfa, Smkr-ps, Gimap5, Prokr1, Cd9, ENSMUSG00000101162, Gipr, Rhpn2, ENSMUSG00000084519, Ruvbl2, St8sia2, Trim21, Hsd3b7, Fbxo8, Cep44, Gm50464, Ldlr, ENSMUSG00000097155, Or8g2,
Npat, ENSMUSG00000109032, Manf, ENSMUSG00000090207, Nktr, Mir2137, Tgfbrap1, Gm26930, ENSMUSG00000088246, Pbx1, Prox1, Prox1os, Gm37168, ENSMUSG00000038491, Tle6, Usp44, Gid4, Bcas3os2, Ccr10, Cntnap1, ENSMUSG00000088400, Mtnap1, Vcf1, Septin9, Birc5,
ENSMUSG00000086929, Rnaseh1, Strn3, Hspa2, 4930426I24Rik, H2bc11, Pdcd6, Cd180, ENSMUSG00000114536, ENSMUSG00000104183, Dgkh, Gm17597, Tns2, Gm37322, Nagpa, Gm49607, Nr1i2, Gm9584, Mir99ahg, Ttc3, Dyrk1a, Tmem204, Mtch1, Tjap1, Gm49927,
Gm20703, Rmdn2, Gm49968, Gm19466, B3gat3, Sdhaf2, Cpsf7, Sufu, Tcf7l2, Mcm10, Gm13291, ENSMUSG00000103321, Gm27196, Mettl15, Knstrn, Gchfr, Gm15557, Tuft1, ENSMUSG00000085250, Gm5544, Gm42941, Cyb561d1, Gtf2b, Snx30, Ttc39a,
Psmb2, Cd52, Gm3716, Cnga1, ENSMUSG00000087611, Tpst2, ENSMUSG00000086054, Hnf1aos2, Gm32585, Depp1, Clec2f, Gm18688, Gpr19, 2810454H06Rik, Mill2, Hspb6, Zfp975, Kash5, Fzd4, Gm25683, Gm57854, Tbc1d9, ENSMUSG00000074228, Zswim4, ENSMUSG00000093005,
Gm27186, Ifrd2, Gm16343, Cul4b, Taf1, Brwd3, Rnpepl1, 5033417F24Rik, Nav1, Nuf2, Gm28172, ENSMUSG00000099208, Gm48743, Trmt11, Anapc16, Ascc1, ENSMUSG00000112711, Myo1a, Zkscan17, 4933439C10Rik, Tlcd1, Arl4d, Npb, ENSMUSG00000092931, Gm39473,
Ankrd9, H2ac11, ENSMUSG00000105433, Eci3, Gm40910, Gm49200, D130079A08Rik, ENSMUSG00000115441, ENSMUSG00000099099, Gm7748, ENSMUSG00000087066, 4930452A19Rik, ENSMUSG00000099397, Atp6v1g2, Nfkbil1, Flot1, Or5v1b, Polh, Xpo5, Tbcc, ENSMUSG00000103753, ENSMUSG00000073374, ENSMUSG00000117582, ENSMUSG00000097440, Smim33,
Rnf14, Gm46618, Sec11c, Ctif, Gm50209, Tbc1d10c, Eif1ad, Banf1, Taf6l, Cercam, Gm13535, 6430710C18Rik, Ciao1, Tmem127, Angpt4, Ocstamp, Ppdpf, ENSMUSG00000085754, Eeig2, S1pr1, 4930480G23Rik, Gm12507, Ybx1, Gm37817, Mir698,
Gm21969, Ints11, Cptp, Gm42983, Gm45495, Adgrl3, Hnrnpd, Gm35315, Gm42917, Glt1d1, Gm38082, Ccdc126, Igkv1-135, Rnf181, Pcgf1, Itpr1, Efcab12, Ccnd2, C2cd5, ENSMUSG00000107802, Ceacam19, Tbc1d17, Lins1, Platr32, Gm33882,
Gm45399, Itgad, Gm45717, Gm36956, Rnf150, Il27ra, Acad8, Thyn1, Thy1, Ints14, Porcn, ENSMUSG00000058932, Tlr13, Gprasp1, Slc25a53, Mir652, 2810408I11Rik, ENSMUSG00000101328, Gm37084, Mir1927, Gm46188, Pldi, Abca7, ENSMUSG00000085718, ENSMUSG00000082503,
Irgm2, ENSMUSG00000081262, Adora2b, Gm28180, ENSMUSG00000093013, Gm11627, Nemf, Sos2, Gm46369, ENSMUSG00000086689, Ppp3cb, 1810062O18Rik, Ripk3, Eef1akmt1, 1700039M10Rik, Gm48968, Scel, Ccdc184, Tuba1b, ENSMUSG00000116223, Zc3h7a, Zfp160, Telo2, Tmem217, Slc39a7,
Gm20427, H2-Ob, ENSMUSG00000044645, Gm23205, ENSMUSG00000087597, ENSMUSG00000099757, Cep78, C130060C02Rik, ENSMUSG00000117711, Blnk, Mir3085, 4933403J19Rik, Prpf18, Arhgap21, ENSMUSG00000088066, Gm13686, Fam98b, Itpka, Ergic3, 6430550D23Rik, Adrm1, ENSMUSG00000104161, ENSMUSG00000087610, Bcl9, Odf2l,
Rab2a, ENSMUSG00000087049, Gm11415, Plpp3, Ttc39aos1, Tent5b, Kif17, Rcc2, ENSMUSG00000084807, Wdr46-ps, ENSMUSG00000054116, Clnk, Klhl5, Gm43747, 5430416N02Rik, ENSMUSG00000098793, Gm42690, Gm37028, Atp6v0a2, Pilrb2, H1f8, ENSMUSG00000107761, ENSMUSG00000088409, Gm44106, Ccdc91,
ENSMUSG00000072660, Gm44662, Prr12, Cyth2, Gm45444, ENSMUSG00000069196, ENSMUSG00000110041, ENSMUSG00000092536, Gm25661, Raver1, ENSMUSG00000111497, Tbx20, Dop1a, Exog, 4930516B21Rik, Hprt1, ENSMUSG00000085284, Klhl15, Gdpd2, Gm8326, Tns1, Hdac4, Cep350, ENSMUSG00000102833, Gm19057,
Tiprl, Gm6345, Ccdc38, Tmem198b, Lif, Cfap36, Nudcd2, Hmmr, Slc36a1os, Alkbh5, Mapk7, Zfp287, Dbil5, Gemin4, Gm11541, Erbb2, Nr1d1, Myo15b, Timp2, 9230104M06Rik, BC005537, F13a1, Rnf180, Ebpl, ENSMUSG00000115204,
Oxr1, Gm10863, Copz1, Snai2, Cebpd, Sdf2l1, Igf2bp2, Ccdc50, Gm49757, Gm49756, Stx19, Tsr3, Gnptg, Antkmt, Gm17382, Ring1, Mir219a-1, Gm26940, Mir219c, AI661453, Ptprs, Gm41609, Gm26124, Fgf1, Gm50228,
Cyb5a, Vegfb, ENSMUSG00000118126, Lipa, Hectd2, Adrb1, Sfmbt2, Rexo4, Gm13478, Gm13878, 4930547E08Rik, Gm13966, D330050G23Rik, Gm14010, ENSMUSG00000088016, Gm42994, ENSMUSG00000106130, Mcoln2, ENSMUSG00000086683, Gm13010, Mtor, Pgd, Spsb1, Emilin1, Nat8l,
Gm43228, Plxna4os1, Gimap9, Gm44105, Frmd4b, Gm44151, Hspbp1, Shkbp1, Gm12783, Gm12778, Pepd, Grin2d, Or52k2, Ikzf5, 1700047A11Rik, Herpud1, ENSMUSG00000099465, Angptl6, Gm37314, Fam199x, Nbdy, ENSMUSG00000109128, Fam168b, Kdsr, Gm7266,
Hlx, Rufy2, Rnf145, Mapk9, Rnf130, Aldh3a2, Slc16a13, Mir212, Wdr81, Ap2b1, ENSMUSG00000089404, Kat7, Gm11520, Smarce1, Kat2a, Cd7, Gm47556, Garin2, ENSMUSG00000101862, Mark3, 2810029C07Rik, Med10, Dph3, Oxnad1, ENSMUSG00000096030,
Sugt1, Amacr, Zhx1, Gm29394, Ift27, Gm49694, Srebf2, Arhgap31, Filip1l, Sod2, Stk38, BC004004, Tbc1d22b, Gm28052, Abcf1, ENSMUSG00000089849, ENSMUSG00000117964, 1700001K23Rik, Gm36339, ENSMUSG00000091037, Fsip1, Mertk, ENSMUSG00000086509, Tm9sf4, Raly,
ENSMUSG00000081002, Sla2, Mfsd8, Gm2011, Serp1, Eif2a, Gm25199, Ppm1j, Cenpe, Gm37253, Gm23055, ENSMUSG00000081136, Add1, Gm43721, ENSMUSG00000098711, Ufsp1, ENSMUSG00000093344, Ndufa5, Asb15, Arhgap35, Plekhg2, Gpi1, Rusf1, Mrpl23, Nek5,
Gm47945, ENSMUSG00000101615, Slc35g2, Ccrl2, Fyco1, Ogt, Pgk1, Gm28151, 4930444A19Rik, Icos, Rpe, 9930111H07Rik, Gm28199, Tada1, Gm38293, Ltv1, Gm48874, Gm47724, 1700016P03Rik, Taf15, Asb16, Gm19554, H3c2, ENSMUSG00000088573, Zfp595,
Gm48026, Pycr3, Pou6f1, Cep43, Gpr31b, 4933401D09Rik, ENSMUSG00000089222, Ephx3, Heatr5b, Or5b24, Anxa1, Dpm2, Cdk9, Mir2861, Mir3960, Harbi1, Atg13, Ift52, Gpr160, Dbt, ENSMUSG00000083186, ENSMUSG00000085558, ENSMUSG00000085009, 4930515B02Rik, Mir7658,
Mir7036b, Cxcl9, Gm15411, Met, Lpcat3, Psmd8, Klk9, Gm15545, Prmt1, Mrgprx3-ps, Acadsb, Mcoln1, F10, Zfp781a, Uba52, Gm3336, Cyb5b, ENSMUSG00000097812, ENSMUSG00000086016, Zfp653, Gm16845, Gm49318, Septin7, Gm39317, Rpusd4,
Sir2l1, Rpl4, Zwilch, Gm28305, Gm14524, ENSMUSG00000099135, Gm8419, Lad1, ENSMUSG00000059058, Gm38560, Dctn2, Myl6, Gdf11, Chac2, Or2v1, 9530068E07Rik, Mir132, Scarf1, Phb1, Thra, Cd300e, ENSMUSG00000085434, Itsn2, Gm3625, Dhrs7,
Acyp1, Gcm2, Cep15, Gm49355, Slc7a8, Spata13, Pibf1, Dis3, Tars1, ENSMUSG00000088128, Pdgfb, St3gal6, Riox2, Gm37063, ENSMUSG00000116964, Mir3082, Lpin2, Proc, Map3k2, Ythdc2, 1700044K03Rik, Gm50230, Ric1, Gm16541, Sfr1
